# negative regulation of biosynthetic process

Organism: Homo sapiens
Source: Harmonizome dataset GO Biological Process Annotations 2025
Set type: biological process
Association: gene-biological process associations from curated gene annotations
Measurement: association by literature curation

Any process that stops, prevents, or reduces the rate of the chemical reactions and pathways resulting in the formation of substances. (Gene Ontology, GO_0009890)

Genes (46):
- AMDHD2 (amidohydrolase domain containing 2)
- ABCB7 (ATP binding cassette subfamily B member 7)
- CIITA (class II major histocompatibility complex transactivator)
- C1QTNF3 (C1q and TNF related 3)
- PAGE4 (PAGE family member 4)
- TELO2 (telomere maintenance 2)
- ATP2B4 (ATPase plasma membrane Ca2+ transporting 4)
- PGK1 (phosphoglycerate kinase 1)
- PTGIS (prostaglandin I2 synthase)
- ABCD2 (ATP binding cassette subfamily D member 2)
- CAV1 (caveolin 1)
- PGP (phosphoglycolate phosphatase)
- ACMSD (aminocarboxymuconate semialdehyde decarboxylase)
- SIRT6 (sirtuin 6)
- C1QTNF12 (C1q and TNF related 12)
- SLC18A2 (solute carrier family 18 member A2)
- CRY1 (cryptochrome circadian regulator 1)
- APOE (apolipoprotein E)
- MAP4K2 (mitogen-activated protein kinase kinase kinase kinase 2)
- ERFE (erythroferrone)
- TRAP1 (TNF receptor associated protein 1)
- PPARA (peroxisome proliferator activated receptor alpha)
- PARK7 (Parkinsonism associated deglycase)
- LOC102724428 (salt inducible kinase 1B (putative))
- NT5DC2 (5'-nucleotidase domain containing 2)
- EMILIN1 (elastin microfibril interfacer 1)
- COA8 (cytochrome c oxidase assembly factor 8)
- ABCD1 (ATP binding cassette subfamily D member 1)
- KAT2A (lysine acetyltransferase 2A)
- ADIPOQ (adiponectin, C1Q and collagen domain containing)
- KHSRP (KH-type splicing regulatory protein)
- GPER1 (G protein-coupled estrogen receptor 1)
- IL6 (interleukin 6)
- CEACAM1 (CEA cell adhesion molecule 1)
- IL6R (interleukin 6 receptor)
- USP7 (ubiquitin specific peptidase 7)
- INS (insulin)
- ASXL3 (ASXL transcriptional regulator 3)
- EP300 (EP300 lysine acetyltransferase)
- SIRPA (signal regulatory protein alpha)
- ROCK2 (Rho associated coiled-coil containing protein kinase 2)
- ZC3H12A (zinc finger CCCH-type containing 12A)
- NAT8 (N-acetyltransferase 8 (putative))
- STK4 (serine/threonine kinase 4)
- OPRM1 (opioid receptor mu 1)
- MTCL2 (microtubule crosslinking factor 2)

Link: http://amigo.geneontology.org/amigo/term/GO:0009890
